ARID1A (Homo sapiens): relations recorded in MSigDB transcription factor motif sets

ARID1A has its expression controlled by EBF2; GCM1; GTF3A; HNF1A; HOXA4; ITGAL; KLF12; LEF1; MAZ; MIF; MYOG; PAX5; REPIN1; RFX1; SMAD1; SMAD3; SMAD4; SOX9; SP1; SPI1; STAT5B; STAT6; TCF3; TCF4; TEAD1.
ARID1A has its expression controlled by TFAP2A; TFAP2C; TFAP4; UBP1; VDR.